Organism: Homo sapiens
Source: GenCC gene-disease validity submissions

Genes (1):
- LIG4: definitive (autosomal recessive, ClinGen) PMID:9823897 PMID:10911993; strong (autosomal recessive, Labcorp Genetics (formerly Invitae)) PMID:9677708 PMID:10395545; supportive (autosomal recessive, Orphanet) PMID:23372718; definitive (autosomal recessive, G2P) PMID:11779494 PMID:16357942; 1 more

Disease: DNA ligase IV deficiency
Identifier: MONDO:0011686
